Organism: Homo sapiens
Source: MSigDB 2026.2.Hs, GO molecular function

Members (156):
KARS1, PRORP, QARS1, RPUSD2, GGT1, HARS2, POP4, TRMT9B, PARS2, TYW3, POP5, POP7, RPUSD4, NSUN3, TARS1, ALKBH8, TYW1B, TYW1, TRMT1L, GTPBP3, DTD2, QTMAN, QRSL1, ELP3, PUS3,
DARS1, DUS1L, MRPL58, NT5C3A, TYW2, RPP14, DUS2, TRMT5, ANG, YARS1, FTSJ1, ATE1, SEPSECS, PUS7, DUS4L, DARS2, VARS1, NAT10, VARS2, RPP30, WARS2, PUS10, ADAT1, TRPT1, TRDMT1,
CDK5RAP1, TRMT2B, PUS1, TARS3, OSGEPL1, AARS1, TRMT10B, TARBP1, NARS2, TRMT61B, METTL6, NSUN6, ANKZF1, PTRH1, LCMT2, LARS2, METTL1, METTL2B, PRORSD1P, OSGEP, TSEN34, ADAD2, ADAT2, TARS2, QTRT2,
RARS1, ELAC2, NARS1, WARS1, METTL8, TRMT13, TRMT10C, FARS2, DTWD2, TRIT1, RPP40, CARS2, SARS1, TRMT44, QTGAL, AARS2, TRNT1, ALKBH7, QTRT1, TSEN2, PUSL1, POP1, HARS1, RPP25, DUS3L,
ELAC1, FARSA, RARS2, THUMPD2, IARS2, ADAR, LRRC47, MTFMT, TRMU, TRMT10A, RPPH1, DTWD1, DTD1, MARS2, METTL2A, CDKAL1, FARSB, EPRS1, PTRHD1, TRUB1, ADARB2, RPP21, DALRD3, PSTK, ETF1,
EARS2, PTRH2, TRUB2, MARS1, BCDIN3D, TRMT1, RPUSD1, GGT5, TRMT2A, RPP38, FTO, YARS2, IARS1, NSUN2, CARS1, ADAD1, TRMT11, GATB, TRMT61A, TRMO, TYW5, MTRFR, MTO1, AARSD1, THUMPD3,
ALKBH1, ADARB1, GARS1, LARS1, THG1L, SARS2

Gene list: GOMF_CATALYTIC_ACTIVITY_ACTING_ON_A_TRNA
catalytic activity, acting on a tRNA
Exact source: GO:0140101
